Organism: Macaca mulatta
Source: Gene Ontology annotations
Aspect: biological process
Evidence codes: IBA biological aspect of ancestor; IEA electronic annotation

Genes annotated directly (1):
- PCBP4 (poly(rC) binding protein 4): involved in, IBA

Genes annotated directly: involved in, IEA (10):
- U2AF2 (U2 small nuclear RNA auxiliary factor 2)
- C1QBP (complement C1q binding protein)
- SRSF9 (serine and arginine rich splicing factor 9)
- SRSF7 (serine and arginine rich splicing factor 7)
- SRSF6 (serine and arginine rich splicing factor 6)
- SRSF10 (serine and arginine rich splicing factor 10)
- SAP18 (Sin3A associated protein 18)
- RBM20 (RNA binding motif protein 20)
- PTBP1 (polypyrimidine tract binding protein 1)
- SRSF4 (serine and arginine rich splicing factor 4)

GO term: negative regulation of mRNA splicing, via spliceosome
Any process that stops, prevents or reduces the rate or extent of mRNA splicing via a spliceosomal mechanism.
Identifier: GO:0048025
Synonyms: down regulation of nuclear mRNA splicing, via spliceosome; down-regulation of nuclear mRNA splicing, via spliceosome; downregulation of nuclear mRNA splicing, via spliceosome; negative regulation of nuclear mRNA splicing, via spliceosome
Parent terms: is a negative regulation of RNA splicing; is a regulation of mRNA splicing, via spliceosome; is a negative regulation of mRNA processing
Regulates: negatively regulates mRNA splicing, via spliceosome
